# Laudanosine

Organism: Homo sapiens
Source: DSigDB
Evidence: PubChem bioassay activity

Targets (2):
- ABCB1 (ATP binding cassette subfamily B member 1)
- TDP1 (tyrosyl-DNA phosphodiesterase 1): Potency 18.3564 uM; Potency 23.1093 uM
